# B Cell Lymph Node Human

Organism: Homo sapiens
Source: Enrichr library CellMarker 2024
Set type: marker genes of a cell type
Resource: http://bio-bigdata.hrbmu.edu.cn/CellMarker/

Genes (11):
- CD79B (CD79b molecule)
- CD27 (CD27 molecule)
- CR2 (complement C3d receptor 2)
- MS4A1 (membrane spanning 4-domains A1)
- SLC22A2 (solute carrier family 22 member 2)
- FCGR2A (Fc gamma receptor IIa)
- CD22 (CD22 molecule)
- CD80 (CD80 molecule)
- CD79A (CD79a molecule)
- PAX5 (paired box 5)
- FCER2 (Fc epsilon receptor II)
